PAX3 (paired box 3)
Homo sapiens, TransmiR v3, literature

Activated microRNAs (1):
- hsa-mir-221: HEK-293T, Luciferase reporter assay; PMID 29367756
